GO term: 5-guanidino-2-oxopentanoate decarboxylase activity
Species: Pseudomonas aeruginosa PAO1
Database: Gene Ontology annotations
Description: Catalysis of the reaction: 5-guanidino-2-oxopentanoate + H+ = 4-guanidinobutanal + CO2.
Identifier: GO:0047435
Parent terms: is a carboxy-lyase activity
Aspect: molecular function
Evidence codes: IEA electronic annotation

Genes annotated directly (1):
- aruI (hypothetical protein): enables, IEA
